Galactosialidosis ORPHA:351
Homo sapiens, Enrichr library Orphanet Augmented 2021

Set type: genes associated with a disease
Resource: http://www.orphadata.org/

Genes (101):
- GLMP (glycosylated lysosomal membrane protein)
- SMPD1 (sphingomyelin phosphodiesterase 1)
- SH3BGRL3 (SH3 domain binding glutamate rich protein like 3)
- CDA (cytidine deaminase)
- RAB32 (RAB32, member RAS oncogene family)
- DAP (death associated protein)
- NR1H2 (nuclear receptor subfamily 1 group H member 2)
- SQSTM1 (sequestosome 1)
- TMBIM1 (transmembrane BAX inhibitor motif containing 1)
- FTH1 (ferritin heavy chain 1)
- RNASEK (ribonuclease K)
- SLC10A3 (solute carrier family 10 member 3)
- LAMTOR1 (late endosomal/lysosomal adaptor, MAPK and MTOR activator 1)
- ORAI3 (ORAI calcium release-activated calcium modulator 3)
- ARAF (A-Raf proto-oncogene, serine/threonine kinase)
- CTSA (cathepsin A)
- ENG (endoglin)
- ARHGAP1 (Rho GTPase activating protein 1)
- RNH1 (ribonuclease/angiogenin inhibitor 1)
- SECTM1 (secreted and transmembrane 1)
- CTSD (cathepsin D)
- RRAS (RAS related)
- TGFBI (transforming growth factor beta induced)
- PIGT (phosphatidylinositol glycan anchor biosynthesis class T)
- FTL (ferritin light chain)
- GRN (granulin precursor)
- MVP (major vault protein)
- CYB5R3 (cytochrome b5 reductase 3)
- S100A6 (S100 calcium binding protein A6)
- RNPEPL1 (arginyl aminopeptidase like 1)
- NUCB1 (nucleobindin 1)
- CD68 (CD68 molecule)
- FURIN (furin, paired basic amino acid cleaving enzyme)
- MAP2K3 (mitogen-activated protein kinase kinase 3)
- EDEM2 (ER degradation enhancing alpha-mannosidase like protein 2)
- SQOR (sulfide quinone oxidoreductase)
- BCL3 (BCL3 transcription coactivator)
- ELOVL1 (ELOVL fatty acid elongase 1)
- NPC2 (NPC intracellular cholesterol transporter 2)
- SLC67A1 (solute carrier family 67 member 1)
- LRP10 (LDL receptor related protein 10)
- CTNS (cystinosin, lysosomal cystine transporter)
- GPR108 (G protein-coupled receptor 108)
- TIMP1 (TIMP metallopeptidase inhibitor 1)
- CASP4 (caspase 4)
- TPP1 (tripeptidyl peptidase 1)
- CD63 (CD63 molecule)
- SCAMP2 (secretory carrier membrane protein 2)
- ATP6V0D1 (ATPase H+ transporting V0 subunit d1)
- PLA2G15 (phospholipase A2 group XV)
- STX4 (syntaxin 4)
- TRADD (TNFRSF1A associated via death domain)
- ANPEP (alanyl aminopeptidase, membrane)
- TICAM1 (TIR domain containing adaptor molecule 1)
- LGALS3 (galectin 3)
- TGFB1 (transforming growth factor beta 1)
- ARSA (arylsulfatase A)
- TCIRG1 (T cell immune regulator 1, ATPase H+ transporting V0 subunit a3)
- HMOX1 (heme oxygenase 1)
- PLP2 (proteolipid protein 2)
- TSPO (translocator protein)
- GNPTG (N-acetylglucosamine-1-phosphate transferase subunit gamma)
- YIPF3 (Yip1 domain family member 3)
- RHOG (ras homolog family member G)
- NAPA (NSF attachment protein alpha)
- CST3 (cystatin C)
- ARPC1B (actin related protein 2/3 complex subunit 1B)
- ATP6V0E1 (ATPase H+ transporting V0 subunit e1)
- ATP6AP1 (ATPase H+ transporting accessory protein 1)
- CAPG (capping actin protein, gelsolin like)
- MAN2B1 (mannosidase alpha class 2B member 1)
- SFXN3 (sideroflexin 3)
- TBC1D2 (TBC1 domain family member 2)
- PNKD (PNKD metallo-beta-lactamase domain containing)
- TNFRSF1A (TNF receptor superfamily member 1A)
- CARD19 (caspase recruitment domain family member 19)
- IFI35 (interferon induced protein 35)
- S100A11 (S100 calcium binding protein A11)
- CTSB (cathepsin B)
- LGALS1 (galectin 1)
- S100A10 (S100 calcium binding protein A10)
- ILK (integrin linked kinase)
- LTBR (lymphotoxin beta receptor)
- POLD4 (DNA polymerase delta 4, accessory subunit)
- MFSD1 (major facilitator superfamily domain containing 1)
- ABCD1 (ATP binding cassette subfamily D member 1)
- IKBKG (inhibitor of nuclear factor kappa B kinase regulatory subunit gamma)
- TRAPPC1 (trafficking protein particle complex subunit 1)
- TMEM219 (transmembrane protein 219)
- PSAP (prosaposin)
- CATSPER1 (cation channel sperm associated 1)
- MCOLN1 (mucolipin TRP cation channel 1)
- ALDH3B1 (aldehyde dehydrogenase 3 family member B1)
- TMEM127 (transmembrane protein 127)
- GBA1 (glucosylceramidase beta 1)
- ZYX (zyxin)
- ATOSB (atos homolog B)
- IFI30 (IFI30 lysosomal thiol reductase)
- GNS (glucosamine (N-acetyl)-6-sulfatase)
- ABCC3 (ATP binding cassette subfamily C member 3)
- HS1BP3 (HCLS1 binding protein 3)
